neural plate development
Rattus norvegicus, Gene Ontology annotations

The process whose specific outcome is the progression of the neural plate over time, from its formation to the mature structure. The neural plate is a flat, thickened layer of ectodermal cells. The underlying dorsal mesoderm signals the ectodermal cells above it to elongate into columnar neural plate cells. The neural plate subsequently develops into the neural tube, which gives rise to the central nervous system.

Identifier: GO:0001840
Parent terms: is a epithelium development; part of chordate embryonic development
Child terms with annotated genes: neural plate morphogenesis (10); neural plate axis specification (2)
Aspect: biological process
Evidence codes: ISO sequence orthology

Genes annotated directly (3):
- Zic2 (Zic family zinc finger 2): involved in, ISO
- Ctnnb1 (catenin beta 1): acts upstream of or within, ISO
- Zic3 (Zic family zinc finger 3): involved in, ISO

Further genes annotated to more specific terms (12):
Htt, Ptch1, Dvl1, Fgf8, Vangl2, Dvl2, Tbxt, Zfp84, Nog, Epb41l5, C2cd3, Zfp568
